Organism: Mus musculus
Source: miEAA, miRPathDB GO Biological process mature

microRNAs (2):
mmu-miR-1943-5p, mmu-miR-369-5p

microRNA set: response to interferon-beta
